PMC7815847-41467 2020 20674 MOESM6 ESM.xlsx-CRISPRi Si UP-Supplementary Data 2 List Of CPSF Core Targets From RNA-seq 4 Sheets Total In This File Sheet 2 Genes Upregulated In CPSF CRISPRi And RNAi
Homo sapiens, Enrichr library Rummagene signatures

Study: PMC7815847
Set type: gene sets mined from supplementary tables of open-access papers
Resource: https://rummagene.com/

Labelled up (370):
ABAT, ABCA12, ABCA4, ABCC2, ABHD8, ABLIM2, ACYP2, ADAM19, ADAMTS1, ADPRHL1, ALDH8A1, ALOX15B, ALPK3, ANGPTL4, ANKRD29, AOC2, AOC3, APOE, ARRDC4, ASIC3, ATOSA, ATOSB, ATP12A, AVIL, BMPR1B,
BORCS7, CALB1, CALCOCO1, CALHM5, CALML3, CAPN3, CAPNS2, CARF, CATSPERB, CCDC13, CCDC80, CCDC92, CCND1, CCT6B, CD101, CD24, CDKL3, CDKN1A, CDKN2A, CDKN2B, CEACAM19, CEACAM21, CES4A, CFAP53, CFAP70,
CGREF1, CLDN1, CLDN15, CLDN4, CLDN7, CLEC11A, CLEC18A, CLEC18B, CLEC18C, CLIC3, CLIP3, CMKLR2, CMYA5, CNFN, CNTN3, COBL, COL5A3, COX6B2, COX7A1, CRCT1, CRYAB, CRYBG2, CSF2, CTSD, CTSF,
CTSO, CWH43, CXCL1, CXCL2, CXCL3, CXCL5, CXCL6, CXCR1, CYGB, CYP1A1, CYP1B1, DAPK1, DBNDD1, DDR2, DHFR, DHFR2, DHRS1, DIRAS1, DNAI4, DNAJB6, DNHD1, DOCK3, DOK3, DPYSL4, DSC2,
DSG3, DYRK1B, DYSF, EDA2R, EME2, ENDOV, EPHB3, EPHX4, F8, FADS3, FAM228B, FANK1, FBXL16, FBXO32, FBXW10, FBXW10B, FER1L6, FERMT3, FGF11, FILIP1L, FOLR2, FOLR3, FXYD3, GAA, GABARAPL1,
GABARAPL3, GJA5, GJB4, GPBAR1, GPR155, GRHL3, HBEGF, HDAC9, HEPHL1, HMOX1, HYAL1, HYAL3, IDUA, IFITM10, IL1RN, INPP4B, INPP5D, ITGB6, ITGB7, ITPKC, IVL, JHY, KCNH3, KCTD11, KIAA0825,
KIF26B, KLHL24, KLK10, KLK11, KPRP, KRT15, KRT16, KRT19, KRT6A, KRT6B, KRT6C, KYNU, L1CAM, LCN2, LEMD1, LEPR, LIF, LMF1, LRIT3, LRRC27, LRRC37A, LRRC37A2, LRRC37A3, LRRC37B, LRRC56,
LYNX1, LYNX1-SLURP2, MAB21L3, MAF, MAFB, MAOA, MAP6, MAPRE3, MBD5, MC1R, METRNL, MGAM, MISP, MMP10, MMP28, MOAP1, MR1, MRAS, MUC1, MUC20, MUC3A, MUC3B, MXD1, MXD4, MYCN,
MYL9, MYO5B, MYO5C, NAP1L2, NATD1, NCKAP5, NDN, NDRG4, NEB, NEURL2, NICN1, NOL4L, NOTCH3, NPDC1, NTNG1, NUPR1, NUTM2A, NUTM2B, NUTM2D, NUTM2E, NUTM2F, NUTM2G, ORAI3, PAQR6, PBLD,
PCDH1, PCDH9, PCDHGA12, PCDHGC5, PCSK1N, PDK2, PEX5L, PEX6, PGAP3, PGPEP1, PHLDA1, PIK3IP1, PIWIL4, PLCB4, PLD5, PLEKHM1, PLPP2, PLPPR2, PMFBP1, PNRC1, PODXL2, PORCN, PPP1R3F, PRDM6, PRSS22,
PTCHD4, PTGES, PTGS2, PTK6, QRICH2, RAET1E, RAET1G, RAET1L, RASSF6, RCC1, REEP6, RGS18, RHCG, RNF112, RRAD, RSAD2, S100A3, S100A4, SACK1E, SAT1, SBSN, SCEL, SCN8A, SEC14L2, SEC31B,
SELPLG, SERPINB10, SERPINE1, SERPING1, SERPINI1, SESN3, SEZ6L2, SHC2, SHC4, SLAMF7, SLC22A14, SLC26A4, SLC26A7, SLC39A11, SLC43A2, SLC44A5, SLC46A3, SLC4A5, SLC4A8, SLFN5, SLITRK6, SLPI, SNORC, SP140, SP140L,
SPATA18, SPRED3, SPRR1A, SPRR1B, SPRR2A, SPRR2B, SPRR2D, SPRR2E, SPRR2F, SPRR2G, SPTBN5, SQSTM1, SRMS, ST6GALNAC2, SULT1B1, SULT2B1, SYNC, SYNE4, SYNPO2, TBX19, TCEA2, TCTA, TG, TGM1, THAP2,
THNSL2, TIAM2, TIMP2, TINCR, TLL2, TLR9, TMC4, TMC6, TMEM139, TMEM184A, TMEM38A, TMEM40, TMEM63C, TMEM80, TMEM86A, TNFAIP2, TNFRSF10A, TNFRSF10B, TNFRSF10C, TNFRSF10D, TNFSF15, TNNT2, TOB1, TOM1L2, TP53INP1,
TP53INP2, TPPP, TRNP1, TRPV1, TRPV3, TSPAN1, TST, TXNIP, VAMP5, VGLL3, VSTM2L, VWA3A, WNK4, WNT9A, YJEFN3, YPEL3, YPEL5, ZDHHC1, ZNF605, ZPLD1
